proton-transporting ATPase activity, rotational mechanism
Danio rerio, Gene Ontology annotations

Enables the transfer of protons from one side of a membrane to the other by a rotational mechanism according to the reaction: ATP + H2O + 4 H+(in) => ADP + phosphate + 5 H+(out).

Identifier: GO:0046961
Synonyms: hydrogen ion transporting ATPase activity, rotational mechanism
Parent terms: is a proton transmembrane transporter activity; is a ATPase-coupled monoatomic cation transmembrane transporter activity; is a ATPase activity, coupled to transmembrane movement of ions, rotational mechanism
Aspect: molecular function
Evidence codes: IBA biological aspect of ancestor; IEA electronic annotation

Genes annotated directly: enables, IEA (5):
atp6v0b atp6v0ca atp6v0e1 atp6v1g1 atp6v1h

Genes annotated directly: contributes to, IBA | enables, IEA (7):
- atp6v1ab (ATPase H+ transporting V1 subunit Ab)
- tcirg1a (T cell immune regulator 1, ATPase H+ transporting V0 subunit a3a)
- si:ch73-173p19.2 (si:ch73-173p19.2)
- atp6v0d1 (ATPase H+ transporting V0 subunit d1)
- atp6v0a2a (ATPase H+ transporting V0 subunit a2a)
- atp6v0a1b (ATPase H+ transporting V0 subunit a1b)
- atp6v0a1a (ATPase H+ transporting V0 subunit a1a)

Genes annotated directly: enables, IEA; IBA (4):
atp6v1c2, atp6v1e1a, atp6v1c1a, atp6v1c1b
